Organism: Mus musculus
Source: miEAA, miRTarBase mature

microRNAs (2):
mmu-miR-15a-5p mmu-miR-541-5p

microRNA set: Fchsd1
